# ENDOCYTIC VESICLE

Organism: Homo sapiens
Source: Enrichr library COMPARTMENTS Curated 2025
Set type: proteins located in a subcellular compartment
Resource: https://compartments.jensenlab.org/Search

Genes (297):
ABCA1, ACE2, ADAM8, ADRB2, AMN, AMOT, ANG, ANXA11, ANXA3, AP2A1, AP2A2, AP2B1, AP2M1, AP2S1, APOA1, APOB, APOE, APPL1, APPL2, AREG, ARF6, ARRB1, ARRB2, ATG12, ATG5,
ATP6V0A1, ATP6V0A2, ATP6V0A4, ATP6V0B, ATP6V0C, ATP6V0D1, ATP6V0D2, ATP6V0E1, ATP6V0E2, ATP7A, AVPR1A, AVPR2, B2M, BTC, C1D, CACNG2, CACNG3, CACNG4, CACNG8, CALR, CAMK2A, CAMK2B, CAMK2D, CAMK2G, CAV1,
CD163, CD207, CD36, CD3D, CD4, CD74, CD9, CEMIP, CFTR, CHRM2, CLCN3, CLEC4E, CLTA, CLTB, CLTC, CLTCL1, COLEC12, CORO1A, CSF3, CSF3R, CTLA4, CTSL, CTSS, CTTN, CUBN,
CYBA, CYBB, DAB2IP, DLC1, DMBT1, DNM1, DNM2, DPP4, DVL2, DYNC1LI1, DYSF, ECPAS, EGF, EGFR, EHD1, EHD2, EHD3, EHD4, ENTPD7, EPGN, EREG, FCGR1A, FLOT2, FMNL1, FZD2,
FZD4, FZD5, GAPVD1, GNLY, GOLIM4, GPR161, GRIA1, GRIA2, GRIA3, GRIA4, HBA1, HBA2, HBB, HBEGF, HCLS1, HEATR5A, HEATR5B, HGS, HLA-A, HLA-B, HLA-C, HLA-DPA1, HLA-DQA1, HLA-DQA2, HLA-DQB2,
HLA-DRA, HLA-DRB1, HLA-DRB3, HLA-DRB5, HLA-E, HLA-F, HLA-G, HPX, HSP90AA1, HSP90B1, HSPH1, HVCN1, HYAL2, HYOU1, IGF2R, IL7R, INPP5F, ITGAV, ITGB5, KIAA0319, LDLR, LDLRAP1, LLGL1, LMBRD1, LRP2,
LTF, LYN, M6PR, MARCO, MDM2, MPEG1, MPO, MSR1, MTMR4, MTOR, MTSS1, MYO6, NANOS3, NCF1, NCF2, NCF4, NLGN3, NLRP3, NOD2, NOSTRIN, NRXN1, PDIA3, PGLYRP1, PICALM, PICK1,
PIK3C3, PIK3R4, PIKFYVE, PIP4P1, PIP4P2, PLA2G5, PLD4, PLEKHG5, PRKCSH, PTCH1, RAB11A, RAB11FIP1, RAB11FIP3, RAB11FIP4, RAB11FIP5, RAB13, RAB14, RAB17, RAB20, RAB22A, RAB23, RAB31, RAB32, RAB34, RAB35,
RAB38, RAB39A, RAB43, RAB5A, RAB5B, RAB7A, RAB7B, RAB8A, RAB8B, RAB9A, RAB9B, RABEP1, RABGEF1, RAC2, RAPGEF2, RAPGEF6, RIN1, RIN2, RIN3, RINL, RORA, RPS27A, SAA2, SCARB1, SCARB2,
SCARF1, SCGB3A2, SCIMP, SEC14L2, SEC14L3, SEC22B, SFTPA1, SFTPA2, SFTPB, SFTPC, SFTPD, SGIP1, SH3GL2, SH3KBP1, SLC11A1, SLC15A2, SLC18A3, SLC2A8, SMOX, SNAP23, SNX3, SPARC, SPHK1, SRGAP2, STAB1,
STAB2, STAM2, STON1, STON2, STX12, STX4, STX7, SYK, SYT1, SYT12, SYT2, SYT7, SYT9, TAPBP, TARP, TCIRG1, TF, TFRC, TGFA, TGOLN2, TIRAP, TLR7, TLR9, TYRP1, UBA52,
UBB, UBC, UNC93B1, VAMP2, VAMP3, VAMP4, VAMP7, VAMP8, VPS11, VPS9D1, WASL, WLS, WNT1, WNT3, WNT3A, WNT4, WNT5A, WNT5B, WNT6, WNT7A, WNT7B, ZDHHC5
